Classic congenital lipoid adrenal hyperplasia due to STAR deficency
Homo sapiens, Orphanet rare diseases and associated genes

Identifier: ORPHA:325524
Parent terms: is a Congenital lipoid adrenal hyperplasia due to STAR deficency

Associated genes (1):
- STAR (steroidogenic acute regulatory protein): disease-causing germline mutation(s) (loss of function), PMID:20444910
